Organism: Homo sapiens
Source: MSigDB 2026.2.Hs, KEGG MEDICUS pathways

Members (5):
- TNFRSF11A (TNF receptor superfamily member 11a)
- TNFSF11 (TNF superfamily member 11)
- TRAF2 (TNF receptor associated factor 2)
- TRAF5 (TNF receptor associated factor 5)
- TRAF6 (TNF receptor associated factor 6)

Set: KEGG_MEDICUS_REFERENCE_TNFSF11_TNFRSF11A_SIGNALING_PATHWAY
Pathway Definition from KEGG: TNFSF11 -> TNFRSF11A -> TRAF2/5/6. TNFSF11-TNFRSF11A signaling pathway. Pathway ID: N01798. Pathway type: Reference. Pathway class: nt06516 TNF signaling.
Exact source: N01798
